microRNA set: embryonic heart tube anterior/posterior pattern specification (GO:0035054)
Species: Mus musculus
Database: miEAA, GO Annotations indirect mature

microRNAs (10):
- mmu-miR-129-5p
- mmu-miR-1897-5p
- mmu-miR-1a-3p
- mmu-miR-27a-3p
- mmu-miR-362-5p
- mmu-miR-378b
- mmu-miR-501-5p
- mmu-miR-541-5p
- mmu-miR-687
- mmu-miR-9-5p
